# MP_INCREASED_CIRCULATING_GLUCOSE_LEVEL

Organism: Mus musculus
Source: MSigDB 2026.2.Mm, Mammalian Phenotype Ontology

greater than the normal concentration in the blood of this major monosaccharide of the body; it is an important energy source

Members (575):
Ppm1l, Gpi1, Sirt3, Stx19, Noct, Itgb2, Rad1, Mc4r, Trim39, Cstf3, Uri1, Abi2, Haao, Cxcr3, Herpud1, Cldnd2, Apoc3, Vtcn1, Vwa8, Abcg2, Ccdc51, Gngt2, Gtf2ird1, Crtc1, Tgm2,
Sctr, Rin3, Cyp4f16, Enpp1, Kctd7, Foxo1, Ncoa3, Dynlrb2, Prkab1, Pex1, Syk, Cpt1c, Letmd1, Pik3c2g, Neurod1, Tspan18, Mrpl39, Mlxipl, Nmu, Gck, Impact, Sebox, Abcd3, Ctf1, Btbd9,
Dnajc15, Parg, Cthrc1, Irag1, Trhr, Sfxn1, Sim1, Rbm4, Insr, Mgme1, Ipo11, Mtnr1b, Carmil2, Siva1, Mbd6, Wdr6, Syce1, Rilpl2, Kdm3a, Triobp, Col5a3, Prkdc, Pudp, Bbs5, Rgs10,
Gckr, Epb41l1, Cfb, Gpr26, Slc30a2, Cav1, Dbn1, Arfgef3, Cinp, Hipk3, Angptl3, Ube2w, Il6, Lrrc41, Cd33, Slc39a4, Lep, mt-Tl1, Arnt2, Npy1r, Wfs1, Gcg, Nudt13, Terf2ip, Pigz,
Fam184b, Bmp4, Elapor1, Adra1b, Eepd1, Adipor2, Ccl2, Fgf21, Trip13, Fam186b, Zfp513, Mpc2, Coq6, Rph3a, Mgat4a, Gpr12, Glis3, Ghr, Sp6, Mpg, Pik3c2a, Pate4, Gnas, Cilp2, Lamp5,
Pfkfb2, Ky, Ogn, Ddr2, Ap3s1, Ptch2, Rab37, Grik3, Ncoa5, Pskh1, Bbs4, Topors, Hprt1, Ccdc120, Abcg5, Mtss2, Arrdc1, Spag4, Scml4, Pycr2, Cdc34, Kcnn4, Ezh1, Pdp1, Nucks1,
Trappc9, Snca, Atp5mc2, Thra, Grem2, Nrcam, Nae1, Htr2c, Fbxo2, Tbx19, Tns3, Spryd4, Mss51, Ins2, Casp4, Hmgcr, Cldn12, Rarres2, Duox2, Mir203, Nsun5, Zfp251, Cebpb, Glo1, Stx16,
Insl5, Lbp, Trh, Hnf1b, Npy6r, Atp10a, Kiss1r, Nat8f2, Mir375, Ide, Cyb5r4, Dnajb3, Wdr36, Pck1, Cacna1e, Washc4, Krtcap2, Ankib1, Stk38, Gpatch4, Becn2, Mgat5b, Herc1, Sap30, Ninj2,
Stxbp3, Nol8, Gigyf2, Ctsm, Med11, Kcnh3, Rspo4, Nek2, Cidec, Crebbp, Ldlr, Mafa, Arel1, Spryd7, Prss8, Slc39a8, Fnip1, Rab11fip1, Fndc4, Tmem240, Tnni3k, Mfap2, Efna5, Tg, Taf15,
Slc25a46, Csf2, Chrdl1, a, Gstt1, Socs2, Mrap2, Cul4a, Blcap, Zfp616, Slc9b2, Aida, Pitx3, Usp47, Gprc6a, Plaat3, Slc2a2, Gpr142, Oca2, Tacr2, Prlhr, Hnf1a, Ercc5, Wdtc1, Tmprss2,
Mettl18, Lcp1, Dnajc3, Anxa3, Sval1, Gipr, Gpr39, Nnt, Angptl6, Kctd1, Slc2a4, Alms1, Cxcr1, Sln, Abtb1, Cenpe, Mocs2, Agpat4, Pik3cb, Klhdc10, Nkx2-2, Hsf5, Esr2, Atr, Pfkm,
Mcu, Eif4g2, Agap2, Lcn2, Sidt2, Pla2g2e, Mir10b, Prlh, Bmal1, Zfyve19, Ss18, Faah, Marchf3, Irs2, Rnf123, Myh10, Dnajc5g, 2010003K11Rik, Ranbp10, Esr1, Ncor2, Agl, Man2b2, Or5b112, Gpn1,
Fto, Gdpd2, Gfpt2, Sqstm1, Cebpa, Atf2, Slc50a1, Pik3r1, Fbf1, A830018L16Rik, Kntc1, Ppp2r2b, Cox7c, Hycc1, Sik2, Parp2, Nagk, Fam221a, Iqsec3, Farp1, Dtx1, Pdcd1lg2, D630045J12Rik, Tcf7l2, Cand1,
Rims2, Bscl2, Wrn, Nras, Cdk4, Ttbk1, Ccdc28b, Adipor1, Lyst, Laptm4a, Bag2, Lepr, Fgl1, Cdc20, Aldh1b1, Vkorc1l1, Trp53inp1, Insm2, Onecut1, Manf, Znhit2, Eif2ak3, Slx4, Zfp787, Cyp17a1,
Myd88, Cyb561a3, Cort, Fyn, Abhd12b, Prex2, Ralgapa1, Thrb, Dbnl, Exosc3, Hrh3, Nrsn1, Insig1, Jakmip2, Ash1l, Elovl5, Adora2a, Baiap2l1, Brat1, Kbtbd2, Grhl3, Cyp4b1, Sox30, Lztfl1, Cacna2d1,
Ppa1, 1700030J22Rik, Pcsk5, Pttg1, Sdhb, Abcc8, Qsox2, Bach1, Slc44a4, Adgrf5, Dhx30, Ing5, Rps6ka3, Clock, Mgmt, Uchl4, Usp36, Serpine1, Nxn, Eid2b, Hsf2bp, Crx, Gad2, Rilpl1, Fshr,
Oas1g, Lpar1, Spart, Asb7, Plscr3, Cpe, Ctss, Steap3, Rnf216, Smc6, Snrk, Tnfaip1, Col18a1, Zmym2, Gpr45, Csnk1g2, Duoxa2, Macrod2, Trarg1, Ero1b, Cep19, Gpnmb, Zdhhc2, Immt, Dnase1l2,
Enho, Abca7, Igfbp3, Syngr2, Loxl1, Shisal1, Npbwr1, Dlx4, Ffar4, Dnajc19, Sec61a1, Thap12, Glp1r, Cyp19a1, Pparg, Ildr2, Lzic, Neurog3, Far2, Ociad1, Runx2, Slc7a11, Insyn2b, Zfp36, Mapkapk2,
Adora2b, Bcl11b, Icam1, Dtnbp1, Dbil5, Prdx3, Rbm4b, Lonrf2, Ank2, Ylpm1, Pcgf1, Afmid, Sh2b1, Xkr5, Aifm3, Ccnd2, Marchf6, P2ry13, Irs4, Pdia6, Fbxo11, Gbp2, Gcn1, Lactb, Trmt2a,
Atp8a2, Gimap6, Timm44, Upf3b, Kcnh6, Skor1, Knstrn, Evl, Mrpl22, Lipe, Clcnkb, Tlr3, Stk33, Cdk5rap3, Slc30a8, Emc4, Pofut4, Cep126, Trpc4ap, Ctsb, H1f10, Rapgef3, Hcfc2, 4833411C07Rik, Appl1,
Hmgn3, Cacnb2, Bbs12, Pacsin2, Psg22, Pip4k2c, Pradc1, Strn3, Nos3, Hunk, Bad, Tnks, Trim37, Il4, Hsd17b8, Parp1, Ccdc3, Abhd15, Bltp1, Osmr, Dnajb7, Sgms1, Spag7, Dlgap2, Daam2,
Ffar1, Slc27a5, Plcz1, Gt(ROSA)26Sor, Mettl6, Hspb3, Ager, Isl1, Ctsl, Adipoq, Mlx, Dnajc30, Ggps1, Pdx1, Acyp1, Capn12, Kmt2b, Ppp6c, Tmprss6, Ltbp2, Mbd2, Zgpat, C1qtnf5, Rph3al, Eif4g1,
Agpat2, Btg2, C2cd5, Gng13, Gper1, Nr1i3, Ccdc80, Cd52, Akt2, Prkaa2, Atp2a2, Dmwd, Igsf11, Wdr45, Alx3, Lpin1, Pdpr, Ppp2r1b, Nuak2, Cep57l1, Fezf2, Steap4, Rps6kb1, Aspa, Snap25

Exact source: MP:0005559
